Organism: Homo sapiens
Source: Gene Ontology annotations
Aspect: molecular function
Evidence codes: IBA biological aspect of ancestor; IDA direct assay; IEA electronic annotation; TAS traceable author statement

Genes annotated directly (1):
- COQ4 (coenzyme Q4): enables, IDA PMID:38295803; IDA PMID:38425362; TAS; IEA; 1 more

GO term: 4-hydroxy-3-methoxy-5-polyprenylbenzoate decarboxylase activity
Catalysis of the reaction: a 4-hydroxy-3-methoxy-5-(all-trans-polyprenyl)benzoate + H+ = a 2-methoxy-6-(all-trans-polyprenyl)phenol + CO2.
Identifier: GO:0120539
Parent terms: is a carboxy-lyase activity
